Organism: Homo sapiens
Source: Rat Genome Database disease ontology annotations
Evidence codes: IAGP association of genotype and phenotype; ISS sequence or structural similarity

Genes annotated directly (1):
- ARHGEF2 (Rho/Rac guanine nucleotide exchange factor 2): IAGP from ClinVar; IAGP from OMIM; IAGP from ClinVar PMID:25741868; 2 more

Disease: neurodevelopmental disorder with midbrain and hindbrain malformations
A syndromic intellectual disability characterized by mild microcephaly, midbrain-hindbrain malformations, decreased reflexes, impaired fine motor movements, and variable dysmorphic features that has material basis in homozygous mutation in the ARHGEF2 gene on chromosome 1q22.
Identifier: DOID:0080312
Synonyms: ARHGEF2-RELATED CONDITION; NEDMHM
Parent terms: is a autosomal recessive disease; is a syndromic intellectual disability; is a Nervous System Malformations
